GO term: microtubule cytoskeleton
Species: Drosophila melanogaster
Database: Gene Ontology annotations
Description: The part of the cytoskeleton (the internal framework of a cell) composed of microtubules and associated proteins.
Identifier: GO:0015630
Parent terms: is a cytoskeleton
Child terms with annotated genes: microtubule organizing center (244); spindle (156); microtubule (126); microtubule associated complex (118); cortical microtubule cytoskeleton (4)
Aspect: cellular component
Further genes annotated only to more specific terms: 404
Evidence codes: IBA biological aspect of ancestor; IDA direct assay; IEA electronic annotation; ISS sequence or structural similarity

Genes annotated directly (7):
- spas (spastin): located in, IDA PMID:18202664
- dnd (dead end): colocalizes with, IDA PMID:18083504
- cana (CENP-ana): is active in, ISS | located in, IEA
- futsch (futsch): located in, IDA PMID:10839355
- TTLL3B (Tubulin tyrosine ligase-like 3B): is active in, IBA | located in, IDA PMID:19524510
- jvl (javelin-like): located in, IDA PMID:21989913
- TTLL3A (Tubulin tyrosine ligase-like 3A): is active in, IBA | located in, IDA PMID:19524510

Genes annotated directly: located in, IEA (27):
betaTub97EF, CG14535, CG17450, CG18335, CG18336, CG5614, cmet, cos, feo, Grip128, Grip163, Grip75, HDAC6, Kif19A, Kif3C, Klp31E, Klp3A, Klp54D, Klp64D, Klp67A, Klp68D, ncd, nod, pav, sofe,
sub, t-Grip91

Genes annotated directly: is active in, IBA (15):
Septin4, Septin5, CG31019, Nna1, gwl, tau, Arl2, Lis-1, Tbca, CG11356, Septin1, CG9072, dop, pnut, Septin2

Genes annotated directly: is active in, IBA | located in, IEA (6):
CG3085, CG32819, CG32820, ens, Tektin-A, Tektin-C
